microRNA set: YEATS2
Species: Homo sapiens
Database: miEAA, NPInter mature

microRNAs (28):
- hsa-miR-1202
- hsa-miR-155-3p
- hsa-miR-1825
- hsa-miR-193b-3p
- hsa-miR-1972
- hsa-miR-205-5p
- hsa-miR-3143
- hsa-miR-3154
- hsa-miR-3194-5p
- hsa-miR-323a-3p
- hsa-miR-330-3p
- hsa-miR-345-5p
- hsa-miR-34b-3p
- hsa-miR-378a-5p
- hsa-miR-379-3p
- hsa-miR-411-3p
- hsa-miR-424-5p
- hsa-miR-4288
- hsa-miR-4305
- hsa-miR-4328
- hsa-miR-449c-3p
- hsa-miR-466
- hsa-miR-494-3p
- hsa-miR-574-3p
- hsa-miR-602
- hsa-miR-609
- hsa-miR-632
- hsa-miR-762
